Transcription factor: HB21 (AT2G02540)
Species: Arabidopsis thaliana
Database: AGRIS AtRegNet

Confirmed direct targets, PMID 25533953 (3):
AT5G60720 FRA8 IRX1
